Lck Inhibitor
Homo sapiens, Probes & Drugs

Targets (41):
- ALDH1A1 (aldehyde dehydrogenase 1 family member A1): biochemical pActivity 4.45
- LOXA: biochemical pActivity 4.79
- BLM (BLM RecQ like helicase): biochemical pActivity 4.65
- PF3D7_1133400: biochemical pActivity 4.68
- KDM4E (lysine demethylase 4E): biochemical pActivity 4.6
- NFO: biochemical pActivity 6.05
- FYN (FYN proto-oncogene, Src family tyrosine kinase): biochemical pActivity 6.9
- CHRM1 (cholinergic receptor muscarinic 1): biochemical pActivity 5.15
- LEF: biochemical pActivity 4.8
- BTK (Bruton tyrosine kinase): biochemical pActivity 6.51
- HPGD (15-hydroxyprostaglandin dehydrogenase): biochemical pActivity 4.5
- CSK (C-terminal Src kinase): biochemical pActivity 5.29
- MAPK1 (mitogen-activated protein kinase 1): biochemical pActivity 4.75
- NFKB1 (nuclear factor kappa B subunit 1): biochemical pActivity 4.95
- CYP2C19 (cytochrome P450 family 2 subfamily C member 19): biochemical pActivity 4.6
- FFP: biochemical pActivity 4.15
- RORC (RAR related orphan receptor C): biochemical pActivity 4.45
- HSD17B10 (hydroxysteroid 17-beta dehydrogenase 10): biochemical pActivity 4.45
- LYN (LYN proto-oncogene, Src family tyrosine kinase): biochemical pActivity 6.38
- EGFR (epidermal growth factor receptor): biochemical pActivity 5.5; cellular pActivity 6.75
- TEK (TEK receptor tyrosine kinase): biochemical pActivity 5.7
- THPO (thrombopoietin): biochemical pActivity 4.9
- PTPN11 (protein tyrosine phosphatase non-receptor type 11): biochemical pActivity 4.25
- MEN1 (menin 1): biochemical pActivity 4.85
- CYP2C9 (cytochrome P450 family 2 subfamily C member 9): biochemical pActivity 4.5
- NPSR1 (neuropeptide S receptor 1): biochemical pActivity 4.9
- SRC (SRC proto-oncogene, non-receptor tyrosine kinase): biochemical pActivity 6.7
- CYP2D6 (cytochrome P450 family 2 subfamily D member 6 (gene/pseudogene)): biochemical pActivity 4.5
- MAPT (microtubule associated protein tau): biochemical pActivity 4.65
- CYP3A4 (cytochrome P450 family 3 subfamily A member 4): biochemical pActivity 5.5
- MTOR (mechanistic target of rapamycin kinase): cellular pActivity 4.88
- HIF1A (hypoxia inducible factor 1 subunit alpha): biochemical pActivity 4.5
- CYP1A2 (cytochrome P450 family 1 subfamily A member 2): biochemical pActivity 4.8
- LMNA (lamin A/C): biochemical pActivity 4.95
- GMNN (geminin DNA replication inhibitor): biochemical pActivity 5.5
- PMP22 (peripheral myelin protein 22): biochemical pActivity 5.02
- KDR (kinase insert domain receptor): biochemical pActivity 5.8
- TP53 (tumor protein p53): biochemical pActivity 4.7
- LCK (LCK proto-oncogene, Src family tyrosine kinase): inhibitor; biochemical pActivity 9.0
- KMT2A (lysine methyltransferase 2A): biochemical pActivity 4.85
- L3MBTL1 (L3MBTL histone methyl-lysine binding protein 1): biochemical pActivity 4.8
